# Ullrich congenital muscular dystrophy 1C

Organism: Homo sapiens
Source: Rat Genome Database disease ontology annotations
Evidence codes: IAGP association of genotype and phenotype

An Ullrich congenital muscular dystrophy characterized by generalized muscle weakness and striking hypermobility of distal joints in conjunction with variable contractures of more proximal joints and normal intelligence that has material basis in homozygous or heterozygous mutation in the COL6A3 gene on chromosome 2q37.

Genes annotated directly (1):
- COL6A3 (collagen type VI alpha 3 chain): IAGP from OMIM; IAGP from ClinVar PMID:20976770; IAGP from ClinVar PMID:25741868

Identifier: DOID:0060943
Synonyms: UCMD1C
Parent terms: is a Ullrich congenital muscular dystrophy
